GOCC_HISTONE_DEACETYLASE_COMPLEX
Mus musculus, MSigDB 2026.2.Mm, GO cellular component

histone deacetylase complex

Exact source: GO:0000118

Members (85):
Cdk2ap1 Nrip1 Hdac5 Ogt Mideas Rere Kat5 Cdk2ap2 Gatad2b Zfp217 Hdac2 Dmap1 Hdac4 Hdac3 Ing2 Actr6 Rcor3 Hr Ncor1 Sin3b Tbl1xr1 Ing3 Sinhcaf Csnk2a1 Mta1
Sap30l Phf21a Cfdp1 Hdac11 Hdac9 Arid4a Hdac8 Hdac10 Znhit1 Sin3a Sap18 Mbd1 Ruvbl1 Anp32e Sap130 Suds3 Vps72 Brd8 Srcap Phf12 Ncor2 Trerf1 Rbbp7 Satb2 Ruvbl2
Brms1l Hdac6 Rcor2 Chd5 Chd3 Rcor1 Chd4 Trrap Kmt2e Gatad2a Mier1 Zfp541 Mier2 Mbd3 Brms1 Mbd2 Tbl1x Rbbp4 Setd5 Dnttip1 Morf4l1 Hint1 Cbx5 Sall1 Ep400
Sap30 Hdac1 Mecom Tet1 Ing1 Mta3 Mta2 Arid4b Hdac7 Mbd3l1
